# SKA complex

Organism: Macaca mulatta
Source: Gene Ontology annotations
Aspect: cellular component
Evidence codes: IEA electronic annotation

An outer kinetochore complex involved in the attachment of microtubule ends to the chromosomes during mitosis. In humans, it contains the subunits SKA1, SKA2 and SKA3.

Genes annotated directly (3):
- SKA1 (spindle and kinetochore associated complex subunit 1): part of, IEA
- SKA3 (spindle and kinetochore associated complex subunit 3): part of, IEA
- SKA2 (spindle and kinetochore associated complex subunit 2): part of, IEA

Identifier: GO:0170027
Synonyms: SKA1 complex
Parent terms: is a protein-containing complex; part of outer kinetochore
